GO term: positive regulation of smoothened signaling pathway
Species: Macaca mulatta
Database: Gene Ontology annotations
Description: Any process that activates or increases the frequency, rate or extent of smoothened signaling.
Identifier: GO:0045880
Synonyms: positive regulation of hedgehog signaling pathway; positive regulation of hh signaling pathway; positive regulation of smoothened signalling pathway; up regulation of smoothened signaling pathway; up-regulation of smoothened signaling pathway; upregulation of smoothened signaling pathway
Parent terms: is a regulation of smoothened signaling pathway; is a positive regulation of signal transduction
Regulates: positively regulates smoothened signaling pathway
Aspect: biological process
Evidence codes: IBA biological aspect of ancestor; IEA electronic annotation

Genes annotated directly (1):
- DRC4 (dynein regulatory complex subunit 4): involved in, IBA

Genes annotated directly: involved in, IEA (30):
ARRB2, CCDC66, CDK1, CDON, CYP27A1, DCDC2, DLG5, DYRK2, EVC, GAS1, GRK2, HHAT, HSD11B2, MAPK1, PDCL, SCUBE2, SETD7, SFRP1, SHH, SMO, SMURF2, STK36, TEDC1, TEDC2, TMEM216,
TUBD1, TXNDC15, UCHL5, ULK3, ULK4
